# 19224407-Table4

Organism: Homo sapiens
Source: Harmonizome dataset GeneSigDB Published Gene Signatures
Set type: PubMedID
Association: gene-PubMedID associations by PubMedID of publication reporting gene signature
Measurement: association by data aggregation

Genes (12):
ANXA1, CCN1, CCN2, CD44, GLIPR1, IER3, INHBA, LOX, RGS4, S100A6, TFPI2, TGFB1

Study: PMID:19224407
Link: http://genesigdb.org/genesigdb/signaturedetail.jsp?signatureId=19224407-Table4
